Relations of Homo sapiens MOBP in curated interaction databases, through Pathway Commons

MOBP interacts with APP (BioGRID) [PMID 21832049]; BOLA2 (BioGRID) [PMID 32296183]; BOLA2B (BioGRID) [PMID 32296183]; DLST (IntAct/BioGRID) [PMID 30021884]; KRT40 (IntAct/BioGRID) [PMID 26871637]; KRTAP10-1 (BioGRID) [PMID 25416956, 26871637]; KRTAP10-11 (IntAct/BioGRID) [PMID 32296183]; KRTAP10-3 (BioGRID) [PMID 25416956, 26871637]; KRTAP10-5 (IntAct/BioGRID) [PMID 25416956]; KRTAP10-6 (IntAct/BioGRID) [PMID 32296183]; KRTAP10-7 (IntAct/BioGRID) [PMID 25416956, 32296183]; KRTAP10-8 (IntAct/BioGRID) [PMID 26871637]; KRTAP10-9 (IntAct/BioGRID) [PMID 25416956, 26871637, 32296183]; KRTAP12-3 (IntAct/BioGRID) [PMID 32296183]; KRTAP2-3 (BioGRID) [PMID 32296183]; KRTAP2-4 (IntAct/BioGRID) [PMID 32296183]; KRTAP5-9 (IntAct/BioGRID) [PMID 32296183]; MEOX2 (BioGRID) [PMID 26871637]; SDCBP (IntAct/BioGRID) [PMID 32296183]; TRIM41 (IntAct/BioGRID) [PMID 32296183]; WAC (BioGRID) [PMID 26871637]; ZNF23 (IntAct/BioGRID) [PMID 32296183].